# Exocyst (EXOC)

Organism: Drosophila melanogaster
Source: FlyBase gene groups

Members (8):
- Exo70 (Exocyst 70)
- Exo84 (Exocyst 84)
- Sec10 (Secretory 10)
- Sec15 (Secretory 15)
- Sec3 (Secretory 3)
- Sec5 (Secretory 5)
- Sec6 (Secretory 6)
- Sec8 (Secretory 8)

Identifier: FBgg0000107
Parent terms: subgroup of Complex associated with tethering containing helical rods (CATCHR)
